Tubular epithelial cell(TEC), Glomerulus
Mus musculus, CellMarker 2.0

Cell Ontology: CL:4030009
Papers: Single-Cell Transcriptome Profiling of the Kidney Glomerulus Identifies Key Cell Types and Reactions to Injury. Journal of the American Society of Nephrology : JASN 2020 (PMID 32651223)
Tissue: Glomerulus
Condition: normal

Marker genes (7):
- Aqp1 (aquaporin 1): experiment (PMID 32651223)
- Aqp2 (aquaporin 2): experiment (PMID 32651223)
- Fxyd2 (FXYD domain-containing ion transport regulator 2): experiment (PMID 32651223)
- Slc12a1 (solute carrier family 12, member 1): experiment (PMID 32651223)
- Slc12a3 (solute carrier family 12, member 3): experiment (PMID 32651223)
- Slc14a2 (solute carrier family 14 (urea transporter), member 2): experiment (PMID 32651223)
- Umod (uromodulin): experiment (PMID 32651223)
